congenital symmetric circumferential skin creases 2
Drosophila melanogaster, Alliance of Genome Resources disease annotations

A multiple benign circumferential skin creases on limbs characterized by folding of excess skin, which leads to ringed creases, primarily of the limbs, intellectual disability, cleft palate, and dysmorphic features that has material basis in heterozygous mutation in the MAPRE2 gene on chromosome 18q12.1-q12.2.

Identifier: DOID:0112243
Synonyms: CSCSC2; MAPRE2-related condition
Parent terms: is a autosomal dominant disease; is a multiple benign circumferential skin creases on limbs
Evidence codes: IEA electronic annotation

Associated genes (3):
- CG32371 (uncharacterized protein): implicated via orthology, IEA based on MAPRE2 (Hsa)
- Eb1 (Eb1): implicated via orthology, IEA based on MAPRE2 (Hsa)
- CG18190 (uncharacterized protein): implicated via orthology, IEA based on MAPRE2 (Hsa)
